# female reproductive gland (part 1 of 2)

Organism: Homo sapiens
Source: TISSUES (Jensen lab), knowledge channel; confidence from 1 to 5
Aspect: BrendaTissueOBO

Genes annotated directly: confidence 4, UniProtKB-RC (4617):
GATAD2A, DCST1, ARL8A, PIGL, SLF2, ZNF347, MPLKIP, ERO1B, XPO6, RIC1, OSCP1, PIGB, ZDHHC4, FTL, CKAP2L, CCP110, SLC35E2B, RNF182, ARSB, FBXL5, LMLN, POLR1B, GIPC2, RPL7, SRSF12,
XKR9, REM2, HYI, OR5H1, BRS3, SYT16, RPL30, SIVA1, ISY1-RAB43, LRRC52, PIGO, ZNF574, AFG2B, CLASP1, TP53I11, SMPD1, LTF, RMI2, POP5, ARHGEF6, CLEC12B, DMAC2, STAT1, GRB14, POFUT2,
TTC23L, SNX10, LPIN1, DHX57, USP51, RPS4X, DZIP1L, TMEM39B, EPC1, PIM2, TNFSF4, TNKS2, JRKL, VSIG1, AIDA, NINL, IPO7, DMTF1, DISP1, KCTD7, ATP2A3, HSFY1, PLEKHA8, NR2C2, GNA11,
CSNK1G3, RBMY1D, CDIPT, EIF4E, TTK, ARHGAP22, NKD1, DDX20, DSEL, BCL2L10, OR4D5, PARG, SLC66A3, USP16, DLEC1, TUBA3C, NKIRAS2, TAF8, DHX33, CNOT12, PWWP3B, GRK4, ACTL7B, INTS4, ZNF383,
APBA2, ZSCAN29, DRC4, CRYZL1, CALML4, SSX2IP, KASH5, CAPZA3, KANSL1L, RCE1, VTN, SPACDR, DNAAF6, NAIP, EXT2, SPMIP4, USF1, KIF3A, HSPBAP1, ATXN2L, CEP170, TDRD1, ZFYVE28, APOA1, IKBKB,
B4GALT3, TAMALIN, DNAJB14, ARHGEF7, HYCC2, NAA15, NAXD, SGO1, CDCA2, TMEM106A, COX6A1, E2F8, CYB561, CGGBP1, ODC1, SOCS5, MAMDC4, LYPD6B, ZNF541, ZNF177, BTBD7, ERGIC3, DDX4, XRN1, THOC6,
DDAH1, NXT2, ANKRD6, FAM114A2, ENAH, SPDYE2, PLAT, DPEP2, SF3B2, RBMY1F, VCPIP1, PGAP1, DGKH, VRK3, TMEM31, SPMIP9, RBM19, ATP1A4, EDNRA, ZNF772, CDK2AP1, ACTL9, PLPP6, DMD, PRM2,
TFAP2C, MRPL45, PCF11, ASXL1, CEP85, PUS7L, AK8, KLK8, TMEM167A, CYTH1, HYDIN, COPE, RMI1, SGSM2, DLGAP2, PSTPIP2, MCM3, TMOD3, SIRT3, COTL1, CEP128, ZNRD2, SGO2, TBC1D7, HOXA11,
SLC30A9, ABCA12, CCIN, ERMP1, ZNF736, NDE1, SPACA9, STKLD1, ETF1, RETSAT, PLXNA4, CNBD2, KIF20B, PRND, GJA9, DEFB126, MIS18A, STK10, OLA1, MTG1, EMC10, SUPT3H, SLC41A3, TMBIM6, VPS16,
TPRKB, AFF3, ABHD17A, TMEM64, NEURL4, SMPD4, TNKS, IL25, TRPC6, CYP2C8, RAB13, B4GALT1, HDHD2, CDK8, CCNYL1, PARP10, ZNF687, CEACAM19, SRP19, PLEKHA1, MUC4, CBR1, AP5S1, TEX28, KRT33A,
PHF13, KIAA2013, ZNF626, LRWD1, SMYD5, RNF6, TEKTL1, SPATA6, MFAP3, GAREM1, TREX1, EFCAB13, GMEB2, DMRT3, ITPRIPL1, ATP6V1E2, CGREF1, GGPS1, MBD2, SYTL1, LANCL1, H2BC8, BAP1, MACROH2A1, TASOR2,
COL6A5, MIMS2, RAB5C, SLF1, MIEF1, ZNF596, SRCAP, MAGEA3, RPS6KC1, PRKAR2A, SECISBP2, PKD1L2, EFCAB12, RLIM, SUCLA2, RBMX, TDRD6, OPALIN, PPT1, SDC2, SHCBP1, LRRC46, USP18, CEP152, RANBP3L,
WDR93, QSOX2, MAGOH, KIF4A, ZNF467, REC114, GINM1, FABP5, CCDC116, ARHGAP11A, RPL13A, PUF60, SLC25A36, ZNF384, SPAG6, WASHC3, HSFY2, PPP1R2, ELOA2, PCSK4, RGSL1, DCAF15, RFWD3, METTL4, EEF1G,
SACK1H, SYCP3, EDC4, SFMBT1, AGA, JPT2, RHBG, MAN2C1, PLPP2, TK2, CFAP52, TMEM69, METTL13, CNST, ZP3, TDO2, UFM1, SMC6, CCT5, CCRL2, CNOT1, TRUB1, EEF1B2, TPCN2, RABEP1,
JUN, TPGS2, OPTN, FAM220A, SPPL2C, KLHL25, ALDH1B1, FBXO4, ZMYND12, ATG4C, CYYR1, LRRC55, GARNL3, ST7L, DMAC1, CHKA, FAM131A, SGMS2, CRCP, VIRMA, ANKRD49, FAM111A, CDK5R1, MRPS5, IZUMO4,
ERVW-1, XPR1, PRKAR1A, MRFAP1L1, RGS7, FMNL3, DPYSL2, ZNHIT3, ASIC3, MARCHF10, EXOSC2, SMCHD1, AURKA, ARFGAP1, SLC16A7, ARHGEF3, CDHR1, SATL1, NFS1, PRSS57, RNF128, TRIM11, CANT1, MFGE8, AQP8,
TMEM126A, RCN1, TASP1, ARF5, HIPK1, POPDC1, VRTN, DYNLT1, HSFX2, FSAF1, MICU2, P4HA3, TLE5, ZNF324B, SOX5, TTC17, NEIL2, AP2A2, EXD1, DMRTC2, HIPK2, CAMSAP1, TRIM69, CAND2, EML5,
PIH1D2, GALNT6, UFSP1, CLASP2, TMEM43, WNT2, C18orf54, EPN1, RAD1, PCDHA8, H3-5, SEPTIN11, RABGEF1, ZNF512B, STXBP3, DYNC1LI2, MRTFA, RAB3GAP2, SLC38A12, MBOAT2, ZNF461, SEC16A, DZIP3, FSCB, MATR3,
KCTD17, SLC39A13, JAG1, ID1, GTSF1, BIRC5, MED4, SETD3, TLL2, KCTD9, NME5, NR2C1, NBN, ETV6, UBR4, FECH, GDAP1, BRCA1, ECM2, OR10J5, VPS4B, SMC5, CCDC126, ART3, GOLGA8F,
TRADD, GSN, RHBDL2, CHAD, RAB33B, PTTG1, POLG, RECQL5, PDILT, C1orf115, PHC2, DONSON, EFHD2, CDS1, CSTF2, PARM1, GUCA1A, PROK2, COL23A1, SCOC, ZMYM6, CDIP1, FASTK, MTRFR, NUDCD2,
AHCTF1, SH3YL1, LOXL4, IPO5, SRSF5, SHC1, HTRA3, GFI1, TRIM49, AKAP14, ZCCHC8, F8WCA3_HUMAN, USE1, HACE1, COG4, ZBTB47, ZNF385B, TMEM107, FBLN7, UNC50, NFATC4, OR10A3, ZSCAN32, TDRD10, NDST2,
NAE1, KIF1C, DAZ1, TPRG1, GRHL3, GNA13, SMG5, ANKRD37, LEMD1, ANO6, LRRC19, BBOF1, CDC25B, MORC4, COL9A1, ARSD, ENKUR, B2R5R8_HUMAN, NELFA, SEPTIN4, GK, MEDAG, ASPG, TNP1, ZC3H13,
SOX4, OR6V1, NCOA7, LIMCH1, POLR2A, SSPN, ARL2BP, KLHDC3, KIFAP3, PIWIL2, ABHD2, CABS1, MAGEE1, TOM1L2, TMCO5A, AL117481, PLD1, OR2AG1, CCDC38, HDAC2, IRF2BP1, MOV10, ABRAXAS1, ZNF3, NUP107,
MYO18A, PRNP, ZMYND8, CNEP1R1, PIK3C2G, IFT22, DCAF16, COL6A1, PTPN23, REV1, VCPKMT, HSPH1, ARHGAP20, GOLT1B, ARL8B, EDARADD, RIF1, ZSCAN21, OR7A5, NHS, STN1, HMGB1, TP53BP2, TRIM17, CENPI,
INCA1, DTL, PLCB2, CADPS2, SS18L1, MAPKBP1, LATS2, PDGFB, NUP214, FNDC8, UBOX5, SFI1, TLR3, SERPINE2, CFAP53, MED6, PLAC9, MYRIP, CYTIP, BTN1A1, PITRM1, C1QTNF9B, CCDC40, SYCP2, IFT122,
LY6E, SLC30A3, GPR135, ZPLD1, TESK2, GLE1, SPATA16, ZNF785, PTGER1, KIAA1191, CMPK2, SUGP2, RGS3, B3GLCT, ELP2, DEFB119, CDK5RAP2, IFT57, KRT23, IMP4, MAGEA11, TPRX1, ADRA2A, SPAG16, ARMC3,
BCAR3, SPACA3, LRRCC1, PTBP3, THEMIS2, GABRB3, ADAM7, HMGCL, JHY, RALY, GPAA1, CIMAP3, SEL1L2, HSD17B3, DOCK7, TSPYL4, MED1, TMC5, USP6NL, C1orf159, FBXL22, ACAA1, LRCH3, ETV5, CDH12,
PCDHB8, CIZ1, KCNIP1, HIBCH, PALD1, KPNA3, CYB5R2, MAGEA1, LPAR6, ZNF169, NDNF, MTMR2, ADH1B, TDRP, ANGPTL1, MMS22L, PTCHD1, ZNF165, ZNF701, NHERF2, DMRTA1, SYCE2, ADAM18, EDEM3, ZNF8,
USP7, CIAPIN1, FNDC7, CAPG, IFT88, CAPS2, MEX3B, USO1, DNLZ, PACRG, PRSS54, RRP1, IZUMO2, DNAAF11, ACTRT1, CASKIN2, ZNF182, ZBTB49, TTI2, RCBTB2, SERAC1, NUP62, TXNDC9, CRYZ, TADA2A,
RPL29, CEP44, DNM2, INSL3, RBX1, TRIM6, SPATA31F1, SIK1, CEL, IHH, RUNDC3A, IL16, RAB25, CRISP2, FAM194C, DEPDC5, SYCE3, ADGRF2P, GOLPH3, AHSA1, FAM161A, CCNB2, TLCD3B, PTK7, TRIML1,
AANAT, ZGRF1, RNF19A, MBOAT1, RAB3GAP1, SLC31A1, RAD52, WASF2, XRRA1, SLC9B1, SCML2, TRIM61, GABPB1, AMHR2, SNX11, SPATA9, SEC14L1, ELOVL2, USP32, DRC8, RPL22L1, MTA1, GSDME, CATSPER1, RAB40C,
TJP3, EPB41L5, P3H1, SLC45A4, TMEM18, MYOM3, TTLL2, TEAD2, CSNK2A2, SNX17, EXO1, CYP27C1, SCAPER, MUC15, RRP1B, NUP210, ARSA, GAS1, GSTM4, PLEKHB2, RBM17, ARHGAP30, BDH1, TEX10, MYB,
C10orf90, ACBD4, LRRC37A, SPATA31E1, OASL, C16orf46, MYOZ3, IFT54, STMN1, SLC6A2, ACKR3, IFT172, SOSTDC1, HORMAD1, THUMPD3, GEMIN6, ADAM11, HNRNPH3, MARVELD3, LHX8, SVOPL, DPP9, MED8, DCST2, FAM170A,
SPOUT1, FSD1, TBC1D32, POFUT3, POFUT4, ANAPC1, SETX, SNTA1, GPATCH11, USPL1, PGM3, RITA1, CEP164, NUBPL, BRMS1L, MFN2, SNIP1, CIB4, TBX21, TMEM63C, RBBP5, MAP1S, WDR1, MPI, CCDC70,
NXF2, DNAJC10, GNG11, NUP35, ARHGEF40, IL13RA2, EFCC1, CMYA5, UIMC1, FRMD1, RPS3, TEX11, SLC25A1, TMPRSS4, GCNT7, DR1, ZNF44, ISG15, REST, COX4I1, KCTD12, PARP11, RAD9B, REP15, ZFR,
NMB, TSGA10, AAMP, ARHGAP36, LRRC8B, NOX5, RPL26, CALCOCO2, AACS, CLMN, ZBTB35, PDPR, SEMA5B, GNAL, PIP4K2C, KRT16, OR52D1, FAHD2B, HACD2, SLC61A1, H2BC4, C1orf198, RPL35A, OR10C1, USP13,
MICU1, FBXO33, TTC21A, ANKRD12, CNTN4, ADAMTSL5, OXCT2, GASK1B, COMMD1, ABHD15, WDR75, PNMT, UPF2, NADSYN1, COPS7B, CMTM2, RABGAP1, AK7, CDK16, SMYD3, RPS6, ANKH, C16orf78, FOXP1, CRYGB,
SPG11, SPSB3, FBXO9, SYPL2, SPATA17, SPATA33, NRP2, KHDC3L, RLIG1, PARD3, PPP2R5E, KIF15, DOCK11, SLC25A26, RASSF8, PRORP, FNDC3B, MYO18B, NCOA1, LRPPRC, DYNLRB2, FSHR, CPXCR1, PASK, ROPN1,
CNOT6L, SNCAIP, RPS3A, KDM4D, SPEF2, PRNT, GAPDHS, PRM1, FDXR, ARIH2OS, HEG1, SH3RF1, GLUL, HOOK2, ARL13A, MCL1, HSF5, UBE4B, RNFT1, FBXW2, ZNF16, AKAP3, NR2F2, RAB6A, NMUR1,
ZNF473, SLC4A10, ZNF679, GPN3, UBR2, SETD2, TTC8, GNRHR2, PTPN6, RABL3, MEIS2, EFNB3, RCAN1, ZNF19, WDR47, FXR1, MYL5, COQ9, NEDD4, IQGAP2, HIF3A, SLC25A39, AKAP1, ZNF487, SPMAP2,
FAM9B, PLS1, ZNF680, PKN3, STRBP, CDH24, CYB5R4, TTC28, ZNF221, LDLRAD3, ZKSCAN3, SPAG1, SLC35F2, ADARB1, VPS39, ADAM32, KIF7, MBNL3, TARDBP, UCK1, HSPA14, CD40, PGS1, H3-3B, CILP,
TSPYL1, CDH3, GAD1, SUMO2, GPCPD1, CYP2C9, RUVBL2, RNF125, OR4D1, MAP4K4, TMEM38A, CDK15, ARSK, RAP1B, CREM, RAB2B, ITPRID2, ZDHHC3, SERHL2, LIPJ, ZFP28, PSMA1, TBC1D3, DIDO1, CPO,
NFXL1, DDHD2, IL17RE, METTL2B, ACSL6, PEX5, VPS8, BLZF1, MNMIP1, ECT2, TPRN, MCMDC2, MIP, ATP5IF1, IPO8, ZNF518B, TBC1D22A, ZNF233, FBXO31, RNF20, EIF5AL1, ANAPC11, EXOC4, ENO1, SPANXB1,
TPTE, TUBA3D, RAD21, ZNF254, NIPBL, SYCP2L, AGBL2, B4DIM8_HUMAN, BAZ1A, NANOS1, RBL2, CALCOCO1, NANOGNB, PRKAR1B, ST8SIA6, POMT1, STRN4, MAT2A, NUP188, ZMYND15, GAPVD1, ZNF326, LZTFL1, TRMT44, ANKIB1,
DMRTC1, EEF1E1, CDK7, TEX19, FGD4, ZNF677, CDC50A, OGN, PLAGL1, NXN, MCU, MALT1, DEFB108B, LYPD1, TRUB2, TIAM2, DOCK8, CYLC2, KLK6, KIF2A, ESPN, CFAP43, EFCAB3, ODAPH, SLC7A5,
DBP, SERPINA5, ZFP42, SLC22A16, CRY2, CYS1, RPL8, RNF113B, PAQR7, XPNPEP3, KIN, LIN9, E2F7, HK2, ARID3B, DIPK1C, ZC3H18, PGRMC1, GGA3, FMO5, TRPT1, XPO7, KIF27, TCP10L3, MAD2L1,
GPATCH8, SUN3, USP1, CNN1, HVCN1, SEC13, SELENBP1, TEX15, TRMT1L, ACTR1B, MCF2, KMT2C, FNBP4, ZNF140, CTAGE8, FAM20A, SLC44A2, CNNM1, ANKRD28, SENP1, ZNF93, ZC3H14, ATP11B, NAA60, SULT4A1,
ABHD12, IQUB, PLSCR4, DIRAS2, SPPL3, GTF2A1L, THOC7, COG7, ST13, PRR5, WHRN, GBE1, AGBL5, PSME4, UTP15, SEPHS1, TSPYL6, OR2L3, R3HDM2, EXOC2, TLE1, KLHL7, ARHGAP42, ICE2, PKD1L1,
ODAD2, DNAJB6, EXO5, RPS10, ARMCX4, BYSL, RBBP8, ZNF586, ZNF688, KPNA5, HPD, ROPN1B, PPP3R1, BOD1L1, HECTD1, IKBIP, LYPD6, MSR1, ZNF875, CSMD3, RARS2, GTF3C5, ARRB2, OR9A2, CDC25C,
INO80D, FGD5, STAT4, DDX11, RGPD6, CFAP91, KCNJ11, TMEM161B, IFT43, BRSK1, NDUFC2, WDR6, CNTD1, BIRC2, LMF1, RPAP1, SLC2A8, LRTM2, SMARCC1, LIMK2, GAB1, MMP19, ADORA3, LARS2, ACP4,
DARS2, DMRT2, AZIN2, SCAF4, DHCR7, MAGEB18, GPAT3, VPS41, TIMM17A, ACOT9, SLC35C1, MOK, SYPL1, PROK1, ALKBH2, ABCC10, CLK2, CTAGE4, CIPC, PTCHD3, ZNF502, TMEM208, FNDC3A, CHD5, GLG1,
CCPG1, RPS20, SLC25A24, DAZL, LRRFIP2, SERINC1, NBPF10, KEL, TYW3, POMT2, IL12RB1, DHRSX, NEDD1, MTA2, TUT1, C9orf72, MINDY1, NTF4, MTFR1, GABARAPL2, DAZAP1, PIGP, TMC1, SRRM2, SLC9C1,
FBH1, HMMR, CHCHD4, COG2, CHTF8, ZNF280C, RFX5, CEP97, PDCD6IP, CD320, PSMD8, PRKD2, OR2Z1, SUPT16H, PSMD2, YPEL1, RBMY1J, GOLPH3L, SMURF1, FAM13B, CEACAM21, FKBPL, CYTH2, HIC2, LRIT1,
RHOXF1, CCDC47, CDR2, CCNI, EZH2, ZCCHC17, F10, ADGB, ZNF738, ERP29, IFT70A, PROKR1, CEP19, LETM2, ACSL4, SGPL1, SLC6A14, TMEM41A, RBM48, SLC39A10, CSN2, ODAD3, PON2, ADCY5, KCNK6,
RASD1, PILRB, BTBD2, NUP153, FAM186B, ZNF683, PLA1A, PITPNA, OR52N5, GPRC5C, SP1, PAXBP1, BFSP1, AMPQ_HUMAN, AURKC, TLE3, GRN, KHDC1, IQCB1, DIPK2B, INO80, PTGDS, ADAM33, COMMD4, SLC12A7,
PDE9A, PEX12, CIMIP2A, TBC1D26, BLOC1S3, DRC9, PRR7, GARIN3, TSSK3, HOXA1, URI1, KREMEN2, MLF1, ZNF398, IHO1, HACL1, CDC20, SHOC2, LARP7, ZFX, TNFSF12, KAZN, BTBD6, ITIH5, PTK2B,
FEZ2, DHX40, STK39, NAPB, CABYR, PCID2, MATK, ENPP2, DYRK4, DNTTIP2, INPP5F, MARCHF7, TEKT4, C3orf38, TRMT61A, CCT2, SIRT5, TAPT1, FAT2, SUCLG2, NPHP4, CCDC86, PPP1R12A, PLXDC1, STAG3,
PALS2, LYZL6, MMP28, USP37, NTRK1, MIA2, WNT3A, CCDC62, RBM22, CETN1, MAGI3, CASC3, ZSWIM3, KCTD19, PLBD2, RPL34, NCAPG2, MTHFD2L, CCDC51, POLK, RNF114, NBPF11, RGMA, MAP4K5, ZNG1E,
ZNF219, CD63, KLK11, ANKFY1, PTGES, UBN2, SGK3, DEFB124, OR51S1, MAN1B1, NCSTN, RAP2C, ENOX1, OVCA2, NBPF3, SMARCE1, KCTD18, CSNK1G2, CMTR2, RAB28, POU5F2, CTSS, MYC, SIN3A, USP36,
ACAD10, DNMT3B, MOGS, HAT1, CTSZ, PHACTR4, ERLN, INTS1, NAB1, SREK1, CEP290, CBFA2T2, MTCL1, MRPL41, SSX2B, PMP2, RHOBTB1, TRIML2, HSPA6, DUSP10, NAGLU, TUBA3E, CTSF, VSNL1, DEAF1,
MGAT4C, PPIP5K1, SLC39A4, TRIM24, TP53INP2, PRDM14, ILKAP, CCZ1B, CTNND1, PKD2L1, RAB11FIP4, CCDC180, DNAAF3, TTC3, PKD2L2, SLC1A6, PID1, OPA3, BTC, CYB5B, ZNF512, MAMDC2, TXNDC16, PLCH1, MTMR8,
OAZ3, RASA3, ENPP6, CAST, ZNF546, CACNA1H, PELO, CAPZB, KDM1A, CD300LG, ADAMTS7, FBXL7, RTEL1, SNX29, STARD9, HES6, LRTOMT, BIRC8, SUSD3, COA8, TNFAIP3, BPNT2, KPNB1, CCNG1, PDGFD,
IL17RD, ZRANB3, KALRN, ANKRD17, TBC1D10B, ZNF511, EEPD1, CDKL3, CFH, CAPSL, TAF11, KRT6A, H6PD, NOP2, PXDNL, RFC1, MAP3K2, MAP10, ATIC, GAA, LPGAT1, LOXL3, IST1, LIMS4, SIK3,
DZANK1, NEIL1, ACTL7A, NIBAN2, HIPK4, PDCL, HSD11B2, SEC31A, STRA6, NCAPD2, EIF2S3B, PEX7, SASH3, NPEPL1, XIRP2, TCP10L, BTG4, UBE2R2, TBATA, BBS4, SLC33A2, IL1R2, CRB3, ZNF100, PRPF40B,
MYL12A, QARS, MPZL1, ZDHHC23, HMGN1, RPP14, SPATA31H1, NUP98, SAMD9, RFXAP, MOB3B, L3HYPDH, FOLR1, MRAS, FARSB, RAD23A, SLC4A3, TSPYL5, PTPA, CD46, UFL1, TGIF2LY, PDE4D, LAMA5, LYZL4,
ZNF816, F2RL1, PGRMC2, PABPN1L, KHSRP, TSSK2, RASGEF1C, BRF1, SPEF1, CXorf66, SOHLH1, RAD54L, OR2A5, BAG1, PSMD6, UEVLD, ADAD1, GTF2H3, SLC12A6, TENT4B, CYB5R3, CLCN7, ZNF653, DEPTOR, GK2,
B2RA73_HUMAN, OR6K2, GPR18, MAP3K13, MRPL2, DNAH5, NRDC, C6, ERI1, DNAI4, DCTD, E7EVK2_HUMAN, SPATC1, CDC42EP4, ATG4A, DGCR8, C1orf56, STX4, TICAM1, IFT56, ARL4C, SPAG11A, ACBD5, LRRN1, SLC36A2,
VASH2, SUSD4, OR5L2, BOD1L2, PSEN2, MCPH1, TRMT10A, TTLL3, PGK2, PDE1B, RBM26, C1QTNF7, CDK5, TRIM34, IL37, MRPL24, EPHA6, CFD, PANK2, PCIF1, PRRC2C, RC3H1, EIF2AK3, BABAM1, TTLL1,
TIMM23, H2BC7, H2BW1, PDP1, GOSR1, GRID1, RIPPLY3, EIF2AK4, UGT3A1, FLT3, OGFRL1, AMOTL1, CYP19A1, PLSCR2, ZNF331, CSE1L, DECR2, ZNF345, CNOT7, BANF2, AKTIP, SLC40A1, TYW2, TNFSF13, OTUD6A,
TTLL5, PIWIL1, DLGAP1, RBM33, TDRD5, WBP4, TFIP11, PAN2, AP2B1, DHCR24, FN3KRP, NRBP2, TTBK1, PSMD1, SSR2, APOH, AKT3, SLC38A9, NANOS2, THRA, RRP15, FOXR2, TULP2, TFG, BMPR1B,
SLC44A5, RAD23B, ZRANB1, TLR7, DENND5B, TRAPPC2, BCLAF1, JAKMIP1, BIN2, ATG4B, ZBTB8B, BDH2, JAKMIP3, LUZP1, KCNMB2, GIGYF2, TTLL9, PKDREJ, SPOCK1, ZNF705A, IDE, ZNF24, COPS7A, LHX9, SLC26A9,
COL6A2, SLC22A23, ZNF420, MRGBP, PTBP1, SRRM1, PIGT, ASF1B, CNOT4, RGL4, USP21, ZNF77, SPAG17, ASPSCR1, TMEM254, ATG7, LAMP3, PPIL6, EARS2, RNF146, ZNF394, NUTM1, CEP104, HSFX1, DYSF,
C2CD3, ZBTB26, FABP3, MEMO1, INPP4B, SUV39H2, RAB34, ERCC6L, CXXC1, COX7C, SLC52A3, NEDD4L, EPPIN-WFDC6, PODNL1, TSC22D1, SERGEF, VPS54, PRKCI, NOMO2, TPX2, DIS3, SCAF8, ETFBKMT, LAMB4, INTS6,
HCFC1R1, UBE2Q2, PCBP2, ANGEL1, AKAP12, DUSP5, DNAJC27, WDR59, UXT, DNAJA4, MNS1, SLC25A33, TPP2, WASF1, SET, USP2, UGT2B15, RFX6, ZFAND2B, EXOC3, LIG3, NEU4, LINC02912, FAM185A, TAX1BP1,
FARSA, GPBP1L1, BMP8B, SAMD1, PLAAT5, SNAP47, HPS4, HMGB4, BPIFA3, WDR26, PLAA, PBX4, PIWIL4, AMPD3, KIAA0319L, APLF, BUB1, WT1, VIM, MFN1, RBM4, STK31, TBC1D5, TIGD4, RBM5,
MTFR2, IFFO1, AREL1, PHTF2, ABHD10, HSPA13, CIRSR, DHX29, MDN1, VRK2, AMPH, LYRM2, PPA2, ORC3, WNT4, PDP2, PPM1A, DDX24, BEX3, MAP1LC3B, AHNAK2, E9PME8_HUMAN, CREB1, BRAF, LOXHD1,
NT5C3B, HBP1, FANCM, PLD3, ZNF300, TUBG2, CDC42EP3, NDN, ZNF135, COBL, TBC1D3G, ABHD1, SPECC1, TTC7A, APCDD1L, CCDC136, MTSS1, DPY19L2, WDR45B, COP1, PRPF38B, TOP1MT, TSNAX, LRP10, IRAG2,
INHA, DEFB106A, MRPL17, MOB1A, MEP1B, HORMAD2, MTM1, PDHA2, JPT1, HP1BP3, LY86, PTP4A2, KIF26A, DEFB129, SELENOW, PDZD8, RNFT2, PYURF, KCNMA1, ZNF565, RNF123, EIF3A, GLRX2, TMEM256, ZCWPW1,
ANKRD13A, PCDH20, C9orf78, ADAM29, ODAD1, SYCP1, DDIAS, RAPGEF4, EIF3L, ANKRD20A1, NBPF15, NOS1, ARHGAP44, PGAP2, CHIC1, BRD8, ADNP2, HYCC1, RASGRP1, INTS2, CENPU, DDHD1, CTCFL, SLC16A11, ZNF638,
NAPA, HHIP, DPPA4, RPP38, FKBP5, FOXM1, KDELR2, HARBI1, NFRKB, KLC2, CYB5R1, CDC14B, OXTR, MMP2, SPAG8, CFAP184, CTNNA2, MICAL1, CABIN1, HS2ST1, KANSL2, CHMP1B, ACACA, RAI1, AQR,
SPEM2, ZDHHC16, DNAI2, PPP1R13L, MCM8, CDCA3, KPNA4, PARVA, BCL2, PKM, DEFB132, MAGEH1, CAMK2B, PDE8A, FAR2, CNOT10, ERFE, CUL9, AKR1D1, MAP3K15, ERRFI1, KRT8, TBK1, LYSMD3, NDRG3,
RPL10, KLHL15, ANAPC4, TRIM60, GLIPR1L1, TMEM132B, ZPBP2, H3BM72_HUMAN, GRPEL1, CLDN7, ESCO2, OOSP2, LIAS, GGA1, TVP23C, DALRD3, SCFD2, CFAP263, GLYR1, BTBD1, BBIP1, NOTCH2NLA, FBXO7, RTKN2, TIMM8B,
MTX1, GOLGA6A, DAZ2, NID1, HAUS6, HMCN2, RHOF, FBXO38, FLACC1, ERG, SERPINB6, TSACC, CALR3, LRRK2, GET1, EGFL7, HNRNPF, SLC41A1, NOTO, ZBTB37, DEFB128, ITGA3, ARPP21, CFAP410, OR4K1,
KCND1, IDH2, COQ8A, TRAPPC8, LSM14A, BRI3, POT1, SLC4A9, RNASE1, EIF4E2, CDAN1, BRMS1, NOC4L, ZNF133, RNF133, FNDC1, AKAP8, FIMP1, MCM4, TMEM163, TAF15, HTR7, FRAT1, PLEKHH3, WDSUB1,
ACTG2, IKZF2, TBC1D3B, LDHC, PLAAT2, SLC25A35, PSME3, ACTR1A, BAG2, GSTO2, FARP2, IRGC, RCC1L, NSUN4, LSR, RPS6KA1, ZNF92, AKR1B15, TSPAN6, UBE2J2, ART5, PSG3, ELMOD2, PIGN, KCNJ13,
RNF40, FEM1C, AAMDC, SLC19A2, MDM4, TRAF6, CCDC6, BRME1, TRAF5, LEMD3, UNC5B, CA2, REV3L, GGN, SOX18, ZBTB44, CEP192, NR4A2, SMC1B, CDK17, RNF32, INTS13, ZNF704, ADCYAP1R1, IVD,
CPS1, OR1J2, PRKRA, MTDH, CC2D1A, POLG2, LRGUK, UHRF2, DEFB106B, DERL3, AHSG, DYRK1B, PKMYT1, MAGED2, KDM2B, USP8, SGCE, KLHL13, HEY2, FBXO21, NELFE, ZNF329, GAK, GPD2, CSTL1,
ANP32B, ACTR8, PLPP5, MEGF11, KRTAP6-2, GRTP1, SHBG, TBC1D17, DKK2, PRKACA, PSIP1, UBE3A, RND2, CDY2B, TEX28P1, CDCA5, ZNF550, SRD5A3, CDK12, SUMF1, PDK3, MTPAP, RCBTB1, ZNF599, DZIP1,
HSPA9, LRRC26, ING1, SLC14A2, OR10A4, FAM234A, ITGAV, CMC2, DRC1, CLPTM1L, BTBD9, AKT1, GAL3ST4, ERMARD, DYNC1I2, FMR1NB, DNAJC5G, TAB2, MXD3, USP47, CD9, FAM107B, RAB17, DNAL4, UNC45A,
PKD2, TWF2, ALDH1A2, UBA2, YOD1, GPR176, MCTP1, SYNE1, UBXN11, SERPINB9, CYP4Z1, ZNF12, MAN1A1, ANKRD26, OR1K1, EXOC7, DAZAP2, HEATR9, CEP70, TOMM5, REG3G, USF3, MYL6B, SEC62, PARVG,
ZNF575, GOLGA1, OSTM1, OSGIN2, FAXDC2, CCT6B, CNOT11, VAT1, MIB2, SPA17, MAD1L1, PPIF, SLC16A9, XKR3, PEX19, RMND1, ZNF284, DNAJC16, ARID4B, PRMT2IP, ROBO2, MICAL2, SPATA18, ZNF618, MMP10,
SUN5, GOT1, AHI1, OTOA, S100Z, OR2AT4, PLEKHN1, MMP1, SPDEF, WWP2, NOXO1, ESCO1, SFXN1, KLHL12, OTULIN, SLC25A2, NCS1, SPANXA2, IL20, ARG2, IGFN1, RSBN1, MLLT10, GSTCD, EMSY,
DNAH17, MITD1, ANKRD13B, SPAG11B, SLC27A3, ERCC6L2, DAW1, SHISAL2A, MEF2D, SLTM, ZNF672, DCAF10, MSMO1, CERCAM, PRSS12, GML, AHCYL1, AKR1E2, ANKMY1, SIAE, OR5B2, NOXRED1, MKLN1, NCOA6, PDLIM7

Identifier: BTO:0000254
Parent terms: is a endocrine gland; part of female reproductive system
Child terms with annotated genes: breast (414); gonad (3755); ovary (681)
